# basal dendrite morphogenesis

Organism: Canis lupus familiaris
Source: Gene Ontology annotations
Aspect: biological process
Evidence codes: IEA electronic annotation

The process in which the anatomical structures of a basal dendrite are generated and organized.

Genes annotated directly (1):
- TAOK2 (TAO kinase 2): involved in, IEA

Identifier: GO:0150019
Parent terms: is a dendrite morphogenesis; part of basal dendrite development
Child terms with annotated genes: basal dendrite arborization (1)
